# optic neuritis

Organism: Homo sapiens
Source: Rat Genome Database disease ontology annotations
Evidence codes: EXP inferred from experiment; IAGP association of genotype and phenotype; IDA direct assay; IEP expression pattern; IMP mutant phenotype; ISO sequence orthology

An optic nerve disease that results in inflammation located in optic nerve which may cause a complete or partial loss of vision.

Genes annotated directly (14):
- AQP4 (aquaporin 4): IDA PMID:22157536 | disease progression, IDA PMID:23024849
- CAPN1 (calpain 1): EXP from CTD PMID:23860028
- CAT (catalase): treatment, IDA PMID:18055782
- CCR5 (C-C motif chemokine receptor 5): IEP PMID:11966770
- CSPG4 (chondroitin sulfate proteoglycan 4): ISO PMID:20151287
- GSTM1 (glutathione S-transferase mu 1): IAGP PMID:19286687
- GSTT1 (glutathione S-transferase theta 1): susceptibility, IAGP PMID:19286687
- HLA-DQB1 (major histocompatibility complex, class II, DQ beta 1): susceptibility, IAGP PMID:9006417
- HLA-DRB1 (major histocompatibility complex, class II, DR beta 1): IMP PMID:22167100
- MOG (myelin oligodendrocyte glycoprotein): IDA PMID:22157536; ISO PMID:23860028
- NEFH (neurofilament heavy chain): IEP PMID:29085182 | severity, IEP PMID:15258226
- PLCG2 (phospholipase C gamma 2): IAGP from ClinVar PMID:25741868
- PLS1 (plastin 1): IAGP from ClinVar
- SOD2 (superoxide dismutase 2): IDA PMID:17251466; ISO PMID:17251466

Further genes annotated to more specific terms (35):
- NOS3 (nitric oxide synthase 3)
- CLU (clusterin)
- MIR210 (microRNA 210)
- NDP (norrin cystine knot growth factor NDP)
- HGSNAT (heparan-alpha-glucosaminide N-acetyltransferase)
- GFAP (glial fibrillary acidic protein)
- APOH (apolipoprotein H)
- HNF4A (hepatocyte nuclear factor 4 alpha)
- FGF2 (fibroblast growth factor 2)
- VEGFA (vascular endothelial growth factor A)
- IL32 (interleukin 32)
- FLT1 (fms related receptor tyrosine kinase 1)
- VPS13B (vacuolar protein sorting 13 homolog B)
- EPO (erythropoietin)
- CHI3L1 (chitinase 3 like 1)
- CHIA (chitinase acidic)
- MMP9 (matrix metallopeptidase 9)
- KDR (kinase insert domain receptor)
- CHIT1 (chitinase 1)
- TMEM208 (transmembrane protein 208)
- IL21 (interleukin 21)
- HIF1A (hypoxia inducible factor 1 subunit alpha)
- SERPINF1 (serpin family F member 1)
- CAMK2D (calcium/calmodulin dependent protein kinase II delta)
- IL6 (interleukin 6)
- CCL2 (C-C motif chemokine ligand 2)
- S100B (S100 calcium binding protein B)
- MBP (myelin basic protein)
- NLRP3 (NLR family pyrin domain containing 3)
- PTPN11 (protein tyrosine phosphatase non-receptor type 11)
- PUS7 (pseudouridine synthase 7)
- NEFL (neurofilament light chain)
- C3 (complement C3)
- PTEN (phosphatase and tensin homolog)
- CD59 (CD59 molecule (CD59 blood group))

Identifier: DOID:1210
Synonyms: anterior optic neuritis; neuropapillitis; posterior optic neuritis
Parent terms: is a optic nerve disease
Child terms with annotated genes: autoimmune optic neuritis (1); optic papillitis (8); retinal edema (16); neuromyelitis optica (17)
